MP:0008458 abnormal cortical ventricular zone morphology
Mus musculus, Enrichr library MGI Mammalian Phenotype 2017

Set type: genes associated with a phenotype

Genes (16):
Cep63 Gnb1 TP53BP2 Sox11 Napa Kif20b Smarca1 Sptan1 Katnb1 Wdfy3 Pax6 Dmrta2 Pcnt Zbtb18 Ptbp2 Psen1
